# RFX8 (regulatory factor X8)

Organism: Homo sapiens
Source: ChEA3 tissue library, brain
Content: genes co-expressed with the factor in samples of this tissue

Co-expressed genes (300):
TMPRSS15, BOD1P2, RP11-359P18.5, AF228730.13, EPGN, NT5E, HGF, BIN2P1, ACTR3BP3, FBXW4P1, IGFBP6, RP11-153F5.3, C1orf94, FOXL1, CTD-2530H12.5, GSTA8P, SERPINA6, CA9, AC073621.2, S100A6, RP11-299H22.3, LGALS1, AC004231.7, GK2, GGT8P,
CSF3, RP11-299H22.4, EREG, TRGV7, TCIRG1, LOXL1, FXYD5, SBSN, COL6A3, HOXD11, SH2B3, DDX43P3, GFPT2, RAC2, KRTAP16-1, OR10Y1P, CAVIN3, ITGB3, MMP2, STEAP3, MAGEA5P, PNLIPRP3, ZP1, IGKV1OR9-2, FOSL1,
CGB8, ITGA5, KRT79, CTB-60B18.15, CD68, RP11-64D22.5, NIBAN2, ALDH1A3, TRBV7-3, PLP2, ADGRF4, EMP1, ITGA3, MVP, SEMA7A, AKR1C7P, SSMEM1, LOXL2, COL6A2, SPOCD1, SRPX, APCDD1L, IGKV1OR-2, HOXD13, CAV1,
S100A16, TMEM158, CD163L1, DENND1B, CTB-60B18.22, COL7A1, P4HA2, ECM1, CRYBG1, IL36B, SMTN, PLAUR, TGFB1, LRRC15, PADI3, SPRR2E, TIMP1, MT2A, EHBP1L1, RBPJL, ASPH, AQP9, FOLR3, NLRC4, TGFBI,
IRAK1, SRGAP3, CD109, TBX2, BDKRB1, CDH13, ANXA1, SERPINE1, CAPN2, ADAMTSL1, MPO, IL1B, RP11-756P10.1, NKG7, HLA-DRB5, LYZ, AHNAK2, MLPH, PIEZO1, PLOD2, AC010091.1, NCAPD2P1, IL13RA2, FOSL2, LGALS9C,
SDR42E1P3, SCML2P1, COL6A1, KRTAP1-5, NOD2, MYOF, SSC5D, ADGRE5, BDKRB2, BLK, S100Z, C7orf25, CNOT1, AC005077.14, CSRNP1, FLNC, LINC03040, VIM, CLEC11A, PKM, ECE1, CHPF2, HNRNPRP2, RETN, PLAU,
RP11-573D15.1, PCOLCE, LOX, HOXD10, ATP5PBP1, UBE2CP1, KCNN4, IL31RA, CSPG4, TAGLN2, KRT34, NAMPT, TSPY14P, NPIPB11, KLF2, OR7E62P, SQOR, GPR68, ARTN, HCG4P7, STC1, KRT82, FBN1, SERPINB2, PTGER2,
PLEK, PRTN3, MOSPD2, COPZ2, SSX6P, TRIP10, S100A10, RP11-81M19.1, ANKRD52, CCRL2, RIN1, TLN1, TMCO4, RRAD, SH3BGRL3, RP11-350J20.9, EMP3, TGFBR2, CAPG, IL24, CSMD2, EBF2, MAGEA1, NRP1, PLOD1,
NIBAN1, CALU, LIMK1, CCDC9B, COL13A1, AHR, IPO8, TRDMT1, CXCL8, MSN, EIF5P2, ARSI, SEC61A1, RGS3, DCBLD2, S100A11, CPT1A, P4HB, HEXB, GPAT3, ADAMTS14, EHD2, CCL24, MET, CLMP,
TARS2P1, FURIN, FHAD1, SLC43A3, MYLK, SERPINB7, PLOD3, POPDC3, IL6, ITPR3, RP11-314N13.10, FHOD1, ADAM12, CDRT15P1, WNT5A, CD2, TFRC, TBX18, GSDMD, UCN2, ADRA1B, GAPDH, CPNE7, TRIML1, KMT2C,
AC004920.2, CD70, RAB27B, HLA-A, PXN, BHLHE40, CAVIN1, S100A3, RHOC, MT1L, TMEM273, RP11-496I2.5, HAS1, RP4-764D2.1, RPS3AP9, ESYT2, ADAM21P1, ACTN4, B2M, DRAP1, MYOZ2, MMP14, RTL3, SLC20A1, AC090094.1,
FOXS1, CAP1, SDR42E1P4, SIGLEC18P, KRT8P14, ITGB1, SMIM3, TNFRSF12A, GEM, ACSM4, DDR2, PTHLH, FN1, LIF, KRTAP1-1, AOX1, MDFIC, ARHGAP22, TRBV12-4, LTBP3, SEC24D, RP11-686D22.3, HNRNPA3P11, FAM20C, TSLP
